Organism: Homo sapiens
Source: Harmonizome dataset WikiPathways Pathways 2024
Set type: pathway
Association: protein-pathway associations from curated pathways
Measurement: association by literature curation

Genes (9):
- BCKDHA (branched chain keto acid dehydrogenase E1 subunit alpha)
- BCKDK (branched chain keto acid dehydrogenase kinase)
- OGDH (oxoglutarate dehydrogenase)
- PDHA1 (pyruvate dehydrogenase E1 subunit alpha 1)
- SLC19A2 (solute carrier family 19 member 2)
- SLC19A3 (solute carrier family 19 member 3)
- SLC25A19 (solute carrier family 25 member 19)
- TKT (transketolase)
- TPK1 (thiamin pyrophosphokinase 1)

Set: Thiamine metabolic pathways
Link: https://www.wikipathways.org/pathways/WP4297.html
